negative regulation of mitotic spindle assembly checkpoint signaling
Sus scrofa, Gene Ontology annotations

Any process that stops, prevents, or reduces the frequency, rate or extent of negative regulation of mitotic spindle assembly checkpoint signaling.

Identifier: GO:0140499
Parent terms: is a negative regulation of cell cycle process; is a positive regulation of mitotic metaphase/anaphase transition; is a positive regulation of mitotic sister chromatid segregation; is a negative regulation of spindle checkpoint; is a regulation of mitotic cell cycle spindle assembly checkpoint
Regulates: negatively regulates mitotic spindle assembly checkpoint signaling
Child terms with annotated genes: deactivation of mitotic spindle assembly checkpoint (1)
Aspect: biological process
Evidence codes: IEA electronic annotation

Genes annotated directly (2):
- SKA3 (spindle and kinetochore associated complex subunit 3): involved in, IEA
- SKA1 (spindle and kinetochore associated complex subunit 1): involved in, IEA

Further genes annotated to more specific terms (1):
- MAD2L1BP (MAD2L1 binding protein)
